Structure: mesothoracic leg tarsal taste bristle
Species: Drosophila melanogaster
Database: Alliance of Genome Resources curated wild-type expression
Description: Gustatory bristle found on the tarsal segments of the mesothoracic (2nd) leg of the adult. It has a straight tip. In the female, most sensilla are organized in symmetric pairs (with two exceptions), with lateral sensilla having a counterpart on the medial side of the leg. The male sensilla appear similar to the female ones. The organization of taste sensilla is similar in all three legs with a few exceptions.
Identifier: FBbt:00111618
Synonyms: 2nd leg gustatory tarsal bristle; 2nd leg taste tarsal bristle; mesothoracic leg gustatory tarsal bristle
Parent terms: is a mesothoracic leg taste bristle; part of mesothoracic tarsal segment
Child terms with annotated genes: mesothoracic leg tarsal taste bristle 4s (1); mesothoracic leg tarsal taste bristle 5b (2)

Genes expressed here (1):
- Desi (Desiccate): (adult stage, in situ reporter)

Further genes annotated to more specific terms (2):
Obp57d, Obp57e
